Organism: Homo sapiens
Source: Probes & Drugs

Targets (12):
- ALDH1A1 (aldehyde dehydrogenase 1 family member A1): biochemical pActivity 4.75
- CYP1B1 (cytochrome P450 family 1 subfamily B member 1): biochemical pActivity 6.75
- GROL: biochemical pActivity 4.7
- GROS: biochemical pActivity 4.7
- HSPD1 (heat shock protein family D (Hsp60) member 1): biochemical pActivity 4.8
- HSPE1 (heat shock protein family E (Hsp10) member 1): biochemical pActivity 4.8
- KMT2A (lysine methyltransferase 2A): biochemical pActivity 4.9
- MAOB (monoamine oxidase B): biochemical pActivity 6.33; cellular pActivity 7.66
- MAPT (microtubule associated protein tau): biochemical pActivity 4.6
- MEN1 (menin 1): biochemical pActivity 4.9
- RORC (RAR related orphan receptor C): biochemical pActivity 4.45
- TNFRSF1A (TNF receptor superfamily member 1A): biochemical pActivity 4.85

Compound: PD002123
